NONHSAG050538
Homo sapiens, miEAA, NPInter mature

microRNAs (6):
hsa-miR-136-3p hsa-miR-145-3p hsa-miR-219a-5p hsa-miR-4782-5p hsa-miR-5195-3p hsa-miR-532-3p
